Gene set: granulomatous angiitis
Species: Homo sapiens
Database: Harmonizome dataset DISEASES Text-mining Gene-Disease Association Evidence Scores
Set type: disease
Association: gene-disease associations from automated text-mining of biomedical literature
Measurement: association by text-mining

Genes (16):
ABRA, HYLS1, A1BG, GRM5, JAG1, MBP, CCL13, MPO, CST3, THY1, THBD, AVP, CD4, ACE, NOTCH1, CD68
